# Hnf4a (hepatic nuclear factor 4, alpha)

Organism: Mus musculus
Source: TFLink, small-scale evidence

Targets (35):
- Cdx2 (caudal type homeobox 2): chromatin immunoprecipitation assay, inferred by curator [GTRD, TRRUST]; PMID 27924024, 29087512, 18655789
- Apoc3 (apolipoprotein C-III): inferred by curator [TRRUST]; PMID 12747582, 29087512
- Cyp7a1 (cytochrome P450, family 7, subfamily a, polypeptide 1): chromatin immunoprecipitation assay, inferred by curator [GTRD, TRRUST]; PMID 21963511, 23626788, 27924024, 23038264, 16492670, 17636037 and 1 more
- Foxa1 (forkhead box A1): chromatin immunoprecipitation assay, inferred by curator [GTRD, TRRUST]; PMID 29087512, 27924024, 15155787
- Lipc (lipase C, hepatic type): chromatin immunoprecipitation assay, inferred by curator [GTRD, TRRUST]; PMID 16603721, 29087512, 27924024
- Slc6a19 (solute carrier family 6 (neurotransmitter transporter), member 19): chromatin immunoprecipitation assay, inferred by curator [GTRD, TRRUST]; PMID 27924024, 29087512, 24121511
- Csn2 (casein beta): inferred by curator [TRRUST]; PMID 16584384, 29087512
- Hmga2 (high mobility group AT-hook 2): chromatin immunoprecipitation assay, inferred by curator [GTRD, TRRUST]; PMID 27924024, 29087512, 23523371
- Cyp2a4 (cytochrome P450, family 2, subfamily a, polypeptide 4): chromatin immunoprecipitation assay, inferred by curator [GTRD, TRRUST]; PMID 29087512, 27924024, 15155787
- Cyp3a41a; Cyp3a41b: inferred by curator [TRRUST]; PMID 29087512, 12514743
- Gstp1 (glutathione S-transferase, pi 1): chromatin immunoprecipitation assay, inferred by curator [GTRD, TRRUST]; PMID 29087512, 27924024, 15155787
- Pklr (pyruvate kinase liver and red blood cell): inferred by curator [TRRUST]; PMID 9699482, 29087512
- Perp (PERP, TP53 apoptosis effector): chromatin immunoprecipitation assay, inferred by curator [GTRD, TRRUST]; PMID 22241473, 29087512, 27924024
- Shbg (sex hormone binding globulin): chromatin immunoprecipitation assay, inferred by curator [GTRD, TRRUST]; PMID 29087512, 22210320, 27924024
- Cops2 (COP9 signalosome subunit 2): chromatin immunoprecipitation assay, inferred by curator [GTRD, TRRUST]; PMID 16584384, 29087512, 27924024
- Ppara (peroxisome proliferator activated receptor alpha): chromatin immunoprecipitation assay, inferred by curator [GTRD, TRRUST]; PMID 19933841, 29087512, 27924024, 19708687, 9893938
- Foxa2 (forkhead box A2): chromatin immunoprecipitation assay, inferred by curator [GTRD, TRRUST]; PMID 29087512, 27924024, 15155787
- Pck1 (phosphoenolpyruvate carboxykinase 1, cytosolic): chromatin immunoprecipitation assay, inferred by curator [GTRD, TRRUST]; PMID 20421289, 29087512, 27924024
- F12 (coagulation factor XII (Hageman factor)): chromatin immunoprecipitation assay, inferred by curator [GTRD, TRRUST]; PMID 9794469, 29087512, 27924024
- Cfb (complement factor B): chromatin immunoprecipitation assay, inferred by curator [GTRD, TRRUST]; PMID 29087512, 27924024, 8939972
- Acmsd (amino carboxymuconate semialdehyde decarboxylase): chromatin immunoprecipitation assay, inferred by curator [GTRD, TRRUST]; PMID 29087512, 27924024, 16807375
- Ppargc1a (peroxisome proliferative activated receptor, gamma, coactivator 1 alpha): chromatin immunoprecipitation assay, inferred by curator [GTRD, TRRUST]; PMID 29087512, 27924024, 15155787
- Cyp4a12a (cytochrome P450, family 4, subfamily a, polypeptide 12a): inferred by curator [TRRUST]; PMID 29087512, 15155787
- Apoa4 (apolipoprotein A-IV): chromatin immunoprecipitation assay, inferred by curator [GTRD, TRRUST]; PMID 16929032, 29087512, 15583007, 27924024
- Slc10a1 (solute carrier family 10 (sodium/bile acid cotransporter family), member 1): chromatin immunoprecipitation assay, inferred by curator [GTRD, TRRUST]; PMID 16584384, 29087512, 27924024
- Cebpa (CCAAT/enhancer binding protein alpha): chromatin immunoprecipitation assay, inferred by curator [GTRD, TRRUST]; PMID 29087512, 27924024, 15155787
- G6pc1 (glucose-6-phosphatase catalytic subunit 1): chromatin immunoprecipitation assay, inferred by curator [GTRD, TRRUST]; PMID 12416993, 29087512, 27924024, 20421289, 18805788
- Cyp4a12b (cytochrome P450, family 4, subfamily a, polypeptide 12B): inferred by curator [TRRUST]; PMID 29087512, 15155787
- Slc27a5 (solute carrier family 27 (fatty acid transporter), member 5): chromatin immunoprecipitation assay, inferred by curator [GTRD, TRRUST]; PMID 14583614, 29087512, 27924024
- Gck (glucokinase): chromatin immunoprecipitation assay, inferred by curator [GTRD, TRRUST]; PMID 18805788, 29087512, 27924024
- Onecut1 (one cut domain, family member 1): chromatin immunoprecipitation assay, inferred by curator [GTRD, TRRUST]; PMID 29087512, 27924024, 15155787
- Cyp3a11 (cytochrome P450, family 3, subfamily a, polypeptide 11): chromatin immunoprecipitation assay, inferred by curator [GTRD, TRRUST]; PMID 20926756, 29087512, 27924024
- Cebpb (CCAAT/enhancer binding protein beta): inferred by curator [TRRUST]; PMID 29087512, 15155787
- Gstp2 (glutathione S-transferase, pi 2): chromatin immunoprecipitation assay, inferred by curator [GTRD, TRRUST]; PMID 29087512, 27924024, 15155787
- Cyp2b9 (cytochrome P450, family 2, subfamily b, polypeptide 9): inferred by curator [TRRUST]; PMID 29087512, 15155787
